Organism: Mus musculus
Source: MSigDB 2026.2.Mm, Mammalian Phenotype Ontology

Members (7):
Mycbp2 Sema3f Chd7 Maz Agtr2 Zg16 Nrp2

Gene set: MP_ABNORMAL_HABENULA_MORPHOLOGY
any structural anomaly in the group of nuclei that makes up the small eminence on the dorsomedial surface of the thalamus, just in front of the dorsal commissure on the lateral edge of the habenular trigone
Exact source: MP:0004082
